Organism: Homo sapiens
Source: Harmonizome dataset GeneRIF Biological Term Annotations
Set type: biological term
Association: gene-biological term associations from literature-supported statements describing functions of genes
Measurement: association by literature curation

Genes (209):
CDKN1A KDR PCDH11Y TLR3 CEACAM6 MET JAK2 PSMA3 RAP1B ALDH1A1 BRAF KLF17 TGFA SLC22A4 CCR5 ERCC1 TNF GJA1 FLT1 MUC1 CD44 VDAC1 RARA PTCH1 CTNNB1
TEK RAB4A ABL1 CASP4 ANGPT2 HEXA MUC16 CD5 TRAF6 IL16 RUNX1 TOP1 DRD2 SMARCA4 IL18 CXCR4 WNT1 BMP2 GRIA1 MAPK14 CSPG4 TFAP2C FAS CD300LB SRC
COL1A1 WIF1 PRPF3 MCM7 PLAU POU1F1 SERPINB2 ALDH1B1 GC CCL7 PCDH11X BAX AXIN2 TSHR TYROBP AICDA IFNB1 AGER GATA4 KMT2A IL10 HMGB1 ETV5 CCN2 CAMK2G
VWF CASP2 MOS MTOR NEUROD1 CYBB FBLN5 PROM1 CACNA1G KLK1 TLR4 GNL3 HLA-B DKK1 TGFB1 PRTN3 FURIN KARS1 FCER2 ANGPT1 AIFM1 DMBT1 RAF1 EPCAM ORAI1
RET MAPK1 BRD2 RAG1 ITGAV NANOG PDCD1 MMP14 GATA1 GATA6 F7 ETV6 TLR2 CCND3 LCP2 CCNH ITGA2B MAPK9 KIT WIPI2 KRAS IDO1 PER3 CDKN2A PRKCA
RELA SNCA TIAM1 CASP3 PTEN BCR MIR320A MRE11 TOP2A BRD7 ANKK1 TP53 YWHAZ SERPINB5 ATM CAMP GSN PIK3CG SLC2A3 CASP8 TFAP2A BACE1 EZH2 TIMP3 CD40LG
VDR DAB1 ETS1 ALOX15 C5 POU5F1 NFE2L2 ENSA MAPK8 F2 TRPC6 TRPS1 STAT3 DNMT3A F12 TIMP1 PRNP RHEB FCAR CDK7 ERCC4 ABCB5 FGL2 ANXA1 ERCC6
TERT MTHFR RNASEL KL SMURF2 MNAT1 AQP2 LPA OSBPL9 AR TSLP TMPRSS2 S100A12 IL11 MAPK3 CXCL12 SOCS3 XDH MFAP5 CHFR LGR5 SLC39A6 HDAC1 TNFSF12 HRAS
ITGB1 VEGFA IL33 TWIST1 ERBB2 NOTCH1 TAP1 FBXO10 SASS6

Gene set: initiating
